Organism: Homo sapiens
Source: Enrichr library Rare Diseases AutoRIF ARCHS4 Predictions
Set type: genes associated with a disease
Resource: https://amp.pharm.mssm.edu/geneshot/

Genes (200):
ABCA17P AC004980.7 AC006014.8 ACP4 ACTL11P AJM1 ANKLE1 AP002962.1 ARHGAP19-SLIT1 ARHGDIA ARID4B ASAP1 ASB3 B3GALT4 B3GNT4 BCLAF1 BCO1 BICD2 BOD1L1 BRWD1 C10orf53 CATSPERG CBFA2T2 CCDC57 CD109
CD34 CDH13 CDH16 CDH19 CHMP4BP1 CIMAP1A CIMAP1B CNNM2 COX18 COX20 COXFA4L2 CSNK1D CSPG4P11 CTD-2521M24.13 CTPS2 DCUN1D1 DIPK2B DMPK DNAAF8 DNAH17 DNASE1L2 E4F1 EAF1 EFCAB7 EIF4E
EXOSC6 FAM120B FAM180B FDPSP8 FKBP6 FLT1 FNIP1 FOXD4L3 FOXD4L4 FREY1 FSCN2 FZR1 GABPB1 GGCX GJD4 GNAT1 GPR179 GPX3 GSTT1 H4C15 HEXIM1 HS6ST3 HSD17B1 HSD17B1P1 HYCC2
HYPK IFFO1 IL17C IL3RA IMPG1 IQCK ITGB8 JMJD8 KAZALD1 KBTBD7 KCNE4 KCNV1 KIAA1549L KRT87P LENEP LETM2 LHFPL5 LRRC24 LRRFIP2 LYSMD1 MAP3K12 MARCHF3 MCCD1 MFRP MSH4
MSLNL NANOS1 NFE2L3 NLRP11 NPM1P47 NPR3 NTN3 ODF2L OPN1SW OR6L2P OR6R2P OVCH2 P2RY11 PANO1 PEX39 PPP1CB PPWD1 PRELP PRXL2C RAB11FIP3 RANBP2 RCAN1 RCE1 RCVRN RECQL4
RGPD3 RGR RHO RIGI RLBP1 RNF2 RNF224 RNF225 RP1-130L23.1 RP11-113D6.10 RP11-12A20.7 RP11-515E23.1 RP11-69H7.2 RP11-804H8.5 RP11-93I21.2 RP3-393P12.1 RP4-816N1.8 RP6-218J18.2 RPE65 RPL15P4 RPL7P38 RPS6KL1 RTEL1-TNFRSF6B RXFP4 SAMD4A
SDCCAG8 SEPTIN7P8 SFXN2 SHE SKA2 SLC22A8 SLC27A1 SLC4A5 SLC5A3 SLC6A13 SMAD1 SMAD2 SMG1P7 SNX25 SOCS2 SPATA2P1 SPATA31A7 SPRY3 SPSB2 SRGAP2 SRGAP2B SSR1 ST3GAL2 STRC STRN3
TAC4 TAS1R3 TDRD12 TEX2 THUMPD3 TIGD5 TKTL1 TMTC3 TOMM70 TOR1AIP2 TRIM41 TSPAN31 UFSP2 USH2A WFIKKN1 WSB2 ZFX ZNF2 ZNF324 ZNF446 ZNF695 ZNF79 ZNF814 ZNHIT2 ZSWIM4

Gene list: Retinoschisis autosomal dominant
